Organism: Homo sapiens
Source: Rat Genome Database disease ontology annotations
Evidence codes: EXP inferred from experiment; IAGP association of genotype and phenotype

Genes annotated directly (3):
- PKP1 (plakophilin 1): IAGP from ClinVar PMID:25741868
- COL7A1 (collagen type VII alpha 1 chain): EXP from CTD; IAGP from ClinVar; IAGP from OMIM; 21 more
- LAMB3 (laminin subunit beta 3): IAGP from ClinVar PMID:10577906

Disease: pretibial dystrophic epidermolysis bullosa
An epidermolysis bullosa dystrophica that is characterized by recurrent blistering and scarring, mainly in the pretibial area and that has material basis in heterozygous or compound heterozygous mutation in the type VII collagen gene (COL7A1) on chromosome 3p21. The lesions often show lichenoid features. Pretibial epidermolysis bullosa is allelic to autosomal dominant and recessive dystrophic epidermolysis bullosa.
Identifier: DOID:0080988
Synonyms: Epidermolysis Bullosa Dystrophica, Pretibial; pretibial DEB; Pretibial Epidermolysis Bullosa
Parent terms: is a epidermolysis bullosa dystrophica
